GO term: negative regulation of growth
Species: Arabidopsis thaliana
Database: Gene Ontology annotations
Description: Any process that stops, prevents or reduces the rate or extent of growth, the increase in size or mass of all or part of an organism.
Identifier: GO:0045926
Synonyms: down regulation of growth; down-regulation of growth; downregulation of growth
Parent terms: is a regulation of growth; is a negative regulation of biological process
Regulates: negatively regulates growth
Child terms with annotated genes: negative regulation of cell growth (13); negative regulation of developmental growth (19); negative regulation of secondary growth (1)
Aspect: biological process
Evidence codes: IDA direct assay; IEA electronic annotation; IMP mutant phenotype

Genes annotated directly (14):
- ZAT7 (C2H2 and C2HC zinc fingers superfamily protein): involved in, IMP PMID:14722088
- AUL1 (auxin-like 1 protein): involved in, IEA
- AT1G21660 (Chaperone DnaJ-domain superfamily protein): involved in, IEA
- AT3G16800 (Protein phosphatase 2C family protein): acts upstream of or within, IMP PMID:28011693 | involved in, IEA
- AT5G27930 (Protein phosphatase 2C family protein): acts upstream of or within, IMP PMID:28011693 | involved in, IEA
- MYB65 (myb domain protein 65): acts upstream of or within, IMP PMID:20699403
- AT3G05640 (Protein phosphatase 2C family protein): acts upstream of or within, IMP PMID:28011693 | involved in, IEA
- RALF23 (rapid alkalinization factor 23): acts upstream of or within, IMP PMID:19473327
- Prx37 (Peroxidase superfamily protein): acts upstream of or within, IMP PMID:21044085
- AT4G12780 (Chaperone DnaJ-domain superfamily protein): acts upstream of or within, IDA PMID:29511054 | involved in, IEA
- MYB33 (myb domain protein 33): acts upstream of or within, IMP PMID:20699403
- AT4G36520 (Chaperone DnaJ-domain superfamily protein): involved in, IEA
- AT4G03260 (Outer arm dynein light chain 1 protein): acts upstream of or within, IMP PMID:28011693
- AT4G12770 (Chaperone DnaJ-domain superfamily protein): acts upstream of or within, IDA PMID:29511054 | involved in, IEA

Further genes annotated to more specific terms (29):
- PCAP1 (plasma-membrane associated cation-binding protein 1)
- PAS2 (Protein-tyrosine phosphatase-like, PTPLA)
- MYB11 (myb domain protein 11)
- FER (Malectin/receptor-like protein kinase family protein)
- NIK1 (NSP-interacting kinase 1)
- HB16 (homeobox protein 16)
- AT4G20350 (oxidoreductase)
- AT5G66815 (uncharacterized protein)
- MSBP1 (membrane steroid binding protein 1)
- AT3G47180 (RING/U-box superfamily protein)
- DA1 (DA1)
- RALF1 (rapid alkalinization factor 1)
- SAMBA (valine-tRNA ligase)
- AT1G47485 (carboxy-terminally encoded peptide protein)
- AT5G52140 (RING/U-box superfamily protein)
- GOA (GORDITA)
- AT1G66810 (Zinc finger C-x8-C-x5-C-x3-H type family protein)
- DGL (alpha/beta-Hydrolases superfamily protein)
- AT5G52155 (E3 ubiquitin ligase BIG BROTHER-like protein)
- GTL1 (GT-2-like 1)
- AT5G52150 (RING/U-box superfamily protein)
- PTL (Duplicated homeodomain-like superfamily protein)
- AT2G41800 (imidazolonepropionase (Protein of unknown function, DUF642))
- AT3G23090 (TPX2 (targeting protein for Xklp2) protein family)
- GAI (GRAS family transcription factor family protein)
- BB (RING/U-box superfamily protein)
- MOL1 (Leucine-rich repeat transmembrane protein kinase family protein)
- AGD5 (ARF-GAP domain 5)
- RGA1 (GRAS family transcription factor family protein)
